Organism: Mus musculus
Source: Gene Ontology annotations
Aspect: biological process
Evidence codes: IDA direct assay; IEA electronic annotation; IGI genetic interaction; IMP mutant phenotype; ISO sequence orthology

Genes annotated directly (10):
- Myocd (myocardin): involved in, IEA; ISO
- Grem1 (gremlin 1, DAN family BMP antagonist): involved in, IDA PMID:18545679
- Isl1 (ISL1 transcription factor, LIM/homeodomain): acts upstream of or within, IMP (occurs in embryo) PMID:19620969
- Rest (RE1-silencing transcription factor): involved in, IDA PMID:21199191
- Srf (serum response factor): involved in, IGI with UniProtKB:P11831 PMID:19783823; IEA; ISO
- Tbx2 (T-box 2): involved in, IDA PMID:15459098
- Rbpj (recombination signal binding protein for immunoglobulin kappa J region): involved in, IMP PMID:21311046
- Nrg1 (neuregulin 1): involved in, ISO
- Notch1 (notch 1): involved in, IMP PMID:20007915
- T (brachyury, T-box transcription factor T): involved in, IMP PMID:21632880; ISO

GO term: cardiac muscle cell myoblast differentiation
The process in which a relatively unspecialized cell acquires specialized features of a cardiac myoblast. A cardiac myoblast is a precursor cell that has been committed to a cardiac muscle cell fate but retains the ability to divide and proliferate throughout life.
Identifier: GO:0060379
Synonyms: myocardial precursor cell differentiation
Parent terms: is a cardioblast differentiation; is a myoblast differentiation
